Relations of Homo sapiens RCSD1 in MSigDB transcription factor motif sets, through Pathway Commons

RCSD1 has its expression controlled by ELK1; REPIN1; UBP1.